Organism: Mus musculus
Source: RegNetwork

Targets (25):
Araf, Ccna2, Ccnd1, Cdc25a, Cdkn1a, Dock1, Egf, Epha2, Fos, Fut7, Grb2, Hras, Ier2, Kras, Map2k6, Mapk14, Mapk3, Myog, Nras, Pak4, Pxn, Racgap1, Ryk, Vegfa, Vim

Regulator: Zhx2 (zinc fingers and homeoboxes 2)
